Organism: Homo sapiens
Source: DSigDB
Evidence: approved drug, ChEMBL activity

Targets (8):
- CYP2C19 (cytochrome P450 family 2 subfamily C member 19)
- CYP3A4 (cytochrome P450 family 3 subfamily A member 4)
- HIF1A (hypoxia inducible factor 1 subunit alpha): Potency 10000.0 nM
- CYP2C9 (cytochrome P450 family 2 subfamily C member 9): Potency 7943.3 nM; AC50 7943.28 nM
- CYP1A2 (cytochrome P450 family 1 subfamily A member 2): AC50 5011.87 nM
- NFE2L2 (NFE2 like bZIP transcription factor 2): Potency 61130.6 nM
- CYP2D6 (cytochrome P450 family 2 subfamily D member 6 (gene/pseudogene))
- TDP1 (tyrosyl-DNA phosphodiesterase 1): Potency 11.2 nM

Compound: mefenamic acid
